Organism: Bos taurus
Source: Gene Ontology annotations
Aspect: biological process
Evidence codes: IEA electronic annotation; ISS sequence or structural similarity

Genes annotated directly (5):
- DDR2 (discoidin domain receptor tyrosine kinase 2): involved in, IEA
- DMTN (dematin actin binding protein): involved in, ISS; IEA
- PRKCE (protein kinase C epsilon): involved in, IEA
- TGFB1 (transforming growth factor beta 1): involved in, IEA; ISS
- THBS1 (thrombospondin 1): involved in, IEA

GO term: positive regulation of fibroblast migration
Any process that increases the rate, frequency or extent of fibroblast cell migration. Fibroblast cell migration is accomplished by extension and retraction of a pseudopodium.
Identifier: GO:0010763
Synonyms: positive regulation of fibroblast cell migration
Parent terms: is a regulation of fibroblast migration; is a positive regulation of cell migration
Regulates: positively regulates fibroblast migration
